# Stearoyl-CoA

Organism: Homo sapiens
Source: Harmonizome dataset HMDB Metabolites of Enzymes
Set type: metabolite
Association: protein-metabolite associations by manual literature curation
Measurement: association by literature curation

A long-chain fatty acyl-CoA that results from the formal condensation of the thiol group of coenzyme A with the carboxy group of stearic acid. (Chemical Entities of Biological Interest Ontology, CHEBI_15541)

Genes (104):
AASDH ACAA1 ACAA2 ACAD10 ACAD11 ACAD8 ACAD9 ACADL ACADM ACADS ACADSB ACADVL ACBD3 ACBD4 ACBD5 ACBD6 ACBD7 ACOT1 ACOT11 ACOT2 ACOT4 ACOT7 ACOT8 ACOT9 ACOX1
ACOX2 ACOX3 ACOXL ACSBG1 ACSBG2 ACSF2 ACSF3 ACSL1 ACSL3 ACSL4 ACSL5 ACSL6 ACSM1 ACSM2A ACSM2B ACSM3 ACSM4 ACSM5 ACSM6 AGPAT1 AGPAT2 AGPAT3 AGPAT4 AGPAT5 ALDH6A1
AWAT1 AWAT2 BAAT BCKDHA BCKDHB BRD1 DBI DBT DGAT1 DGAT2 DGAT2L6 ECI2 FABP2 FABP3 FAR1 FAR2 GCDH GLYAT GLYATL1 GLYATL2 GNPAT GPAM GPAT2 GPAT3 GPAT4
HADHA HADHB IVD LCLAT1 LIPC LPCAT1 LPCAT3 LPCAT4 MECR MOGAT1 MOGAT2 MOGAT3 NUDT19 NUDT7 PECR PPARA PPARD PPARG SCD SCD5 SLC27A1 SLC27A2 SLC27A3 SLC27A4 SLC27A5
SOAT1 SOAT2 TECR TRMO

Link: http://www.hmdb.ca/metabolites/HMDB01114
